Set: dermomyotome
Species: Danio rerio
Database: FishEnrichr library Phenotype GeneRIF Predicted zscore
Set type: genes predicted for the term from their co-expression with genes already linked to it

Genes (103):
bmp2b, nop10, cert1a, eif1axb, foxi1, her7, fgf24, fgf4, her1, dvl2, lft2, fzd7a, msgn1, dpy30, fgf8a, gar1, gpc4, cdkn1ca, snu13b, hes3, akap12b, polr1d, ncaph, alcamb, myf5,
ryk, arf1, ssrp1a, tbxta, arf5, irx7, snw1, tbx16, psenen, sfrp1a, racgap1, elavl1a, nxt2, cdx1a, olig4, smarca4a, hdac1, gata2a, mespaa, crabp2b, her8a, myod1, ccndx, dkc1, fzd7b,
sox21a, sox32, dld, wnt5b, etv4, rarab, ruvbl2, ror2, nucleolin, id1, yap1, rad51, lft1, tdgf1, hspb1, ripply1, greb1, rax, wnt8a, ccnd1, fbl, meox1, otx2a, cers2b, sall4,
apela, nom1, cyp26a1, chrd, cdx4, hes6, cyp17a1, gsc, nkx2.7, nog1, pes1, hoxd4a, dkk1b, bms1, fgf3, fbxo5, snai1a, pbx4, efnb2b, metap2b, ruvbl1, selenoh, smo, fgfr1a, kri1,
sae1, wnt3a, foxc1a
